# coenzyme A transmembrane transport

Organism: Xenopus tropicalis
Source: Gene Ontology annotations
Aspect: biological process
Evidence codes: ISS sequence or structural similarity

The process in which coenzyme A is transported across a membrane. Coenzyme A, 3'-phosphoadenosine-(5')diphospho(4')pantatheine, is an acyl carrier in many acylation and acyl-transfer reactions in which the intermediate is a thiol ester.

Genes annotated directly (1):
- slc25a42 (solute carrier family 25 member 42): acts upstream of or within, ISS

Further genes annotated to more specific terms (1):
- slc25a16 (solute carrier family 25 member 16)

Identifier: GO:0035349
Synonyms: coenzyme A membrane transport
Parent terms: is a coenzyme A transport; is a purine-containing compound transmembrane transport
Child terms with annotated genes: mitochondrial coenzyme A transmembrane transport (2)
